microRNA: rno-miR-374-5p
Species: Rattus norvegicus
Database: miRDB v6.0
Method: targets predicted by MirTarget, scored from 50 to 100; a score above 80 is most likely real

Predicted targets, score 80 to 90 (89):
Acyp2, Adam10, Adcyap1, Ahdc1, Arcn1, Bsdc1, C1h11orf58, Ccdc126, Ccne2, Ccr1, Celf4, Col13a1, Comt, Csgalnact2, Ctbs, Dcaf6, Dipk2a, Dmrta1, Eif2s2, Ermn, Fam222b, Fundc2, Gadd45a, Galnt11, Golga1,
Grxcr1, Gstt2, Gtpbp1, Hapln1, Helz2, Herc2, Hes1, Hoxd13, Hr, Hspa4, Kctd4, Lrrtm3, Map2k6, Map4k3, Mapk6, Mblac2, Mlx, Mtm1, Mtrex, Mylk, Naa50, Ntf3, P2ry10b, Pak1ip1, Paqr3,
Pdcl, Pibf1, Pik3c2a, Prrg1, Pter, Rab10, Rad21, Rer1, Rnase4, Saxo2, Slc24a2, Slc25a46, Slc25a54, Slit3, Smarcad1, Smc5, Snx4, Spo11, Stk35, Styx, Tacc1, Taf3, Tbck, Tbx4, Tle4,
Tmem47, Tom1l1, Trappc8, Trim23, Ube2d2b, Ugt8, Uqcrh, Vcan, Wnt5a, Xpo4, Ythdf1, Zbtb35, Zfp280d, Znrf2

Predicted targets, score 90 to 100 (46):
Ap1s3 Arid4a Atad2 Bola3 C8h11orf87 Camsap2 Cdc42bpb Crispld1 Dcaf1 Dcaf10 Eif5a2 Epm2aip1 Eya4 Faf2 Fhdc1 Flt1 Fnip1 Gnb2 Homer1 Kat6a Kif20a Lpar1 Lrch1 Nhlrc2 Nkx2-2
Ocrl Pard6b Pcdhb12 Pde3b Pitx2 Plppr4 Ppp6r1 Prdm1 Prdm11 Rnf14 Shank3 Sike1 Sim1 Spdye4 Srsf7 Stim2 Tfdp1 Tgfa Tyrp1 Ube3a Zng1a

Transcript models since retired from RefSeq, score 80 or more (1):
NM_001108189
